Set: newly
Species: Homo sapiens
Database: Harmonizome dataset GeneRIF Biological Term Annotations
Set type: biological term
Association: gene-biological term associations from literature-supported statements describing functions of genes
Measurement: association by literature curation

Genes (495):
A2M, AAAS, ABCB1, ABCC9, ABL1, ABO, ACD, ACE, ACHE, ACVRL1, ADAMTS12, ADAMTS13, ADAMTS7, ADIPOQ, ADRB3, AGA, AGRN, AHSG, ALOX5, ALPI, AMACR, AMH, ANG, ANKRD12, AOC1,
APC, APLN, APOA1, APOA5, APOBEC3G, APOE, AQP1, AQP4, AR, ARID1A, ARRB1, ARSA, ATAD3A, ATP1A3, ATR, BAG1, BAG6, BCAP31, BCHE, BCL2, BCR, BDNF, BMP2, BMP7, BRCA2,
BST2, C1QA, C1QTNF1, C5, C9orf72, CACNA1A, CACNA1D, CACNA1E, CALCA, CALR, CANX, CASP3, CASR, CAV1, CBL, CCL11, CCL2, CCN2, CCNT1, CCP110, CCR8, CCRL2, CD274, CD276, CD40LG,
CDC37, CDH3, CDKN1A, CDKN1C, CDKN2A, CDKN2B, CEBPA, CEBPB, CENPA, CENPH, CFH, CHCHD7, CHD1, CHD1L, CHEK1, CHEK2, CHI3L1, CLASP1, CLIP1, COL17A1, COL1A1, COL23A1, COL4A1, COL6A3, COPS5,
CPAP, CR2, CRP, CSF1R, CTF1, CTLA4, CXCL12, CXCL2, CXCL8, CXCR4, CXCR5, CYP11B1, CYP11B2, CYP2D6, CYTIP, DAO, DAOA, DEPDC5, DLX2, DMD, DNAJA2, DNASE1L1, DNASE1L2, DNASE1L3, DNTT,
DOCK8, DPYD, DPYS, DYSF, EBI3, EEF1A2, EFEMP1, EGFR, EGR1, EIF1AX, EIF2AK2, ELAVL1, ENG, EPAS1, EPCAM, ERBB2, ESR1, EXOSC9, EZH2, F2, F2RL1, F3, F8, FANCD2, FANCG,
FECH, FFAR1, FGA, FGF21, FIP1L1, FLI1, FLT1, FLT3, FMR1, FNDC5, FOXP3, FSHR, FTO, G6PC2, G6PD, GABRA2, GABRA4, GAD1, GATA1, GATA2, GCK, GCKR, GDF15, GFAP, GHR,
GHRL, GJA1, GLI3, GLUL, GOLGA4, GPN1, GSTM1, GSTT1, GZMB, HASPIN, HAX1, HCK, HECTD4, HIRA, HK1, HK2, HK3, HLA-B, HMGB1, HNF1A, HNF4A, HNRNPD, HOTAIR, HOXC4, HSP90AA2P,
HSPA4, HSPA8, HTR1B, HTR7, IAPP, ICOS, IDH1, IDUA, IFI27, IFI35, IFNGR2, IGFBP3, IGHE, IGK, IGSF8, IKBKB, IL10, IL17A, IL1B, IL1RN, IL2, IL27, IL32, IL33, IL4,
IL6, IL6ST, INHBA, INS, IPO5, IRF6, ISG15, ITGA3, ITGA4, ITGAM, ITGAV, ITGB1, ITGB2, ITLN1, JAK1, JAK3, JAM3, KCNH2, KCNQ1, KDR, KIR2DL5A, KIT, KLRK1, KRT10, KRTCAP2,
LARP1, LARP6, LCK, LDLRAP1, LEP, LGALS13, LGR5, LOX, LPA, LPIN3, LRP1, LYL1, LYN, LYST, MACC1, MAGEA3, MAPK1, MAPK7, MAPK8, MAPT, MC4R, MCAM, MCFD2, MDM2, MED1,
MEFV, MID1, MIF, MIR143, MIR192, MIR194-1, MIR215, MIR31, MIR451A, MIR506, MIR96, MIR98, MLEC, MMP1, MPG, MST1, MT-ND1, MTHFR, MTM1, MTOR, MTRFR, MUC16, MUTYH, MYCN, MYL2,
MYLK, MYO5B, NAA80, NEWENTRY, NF1, NFATC1, NFE2L2, NFKB1, NFX1, NGF, NLRP12, NLRP6, NMI, NOP56, NR3C1, NR4A2, NT5C3A, NTRK1, NUCB2, NUDT15, NUP98, OAS1, OPA3, ORC2, P2RX7,
PAH, PARK7, PAX5, PCNA, PDCD10, PDGFB, PDGFRA, PDSS1, PDSS2, PEBP1, PEX19, PIAS3, PIR, PJVK, PKP3, PLA2G2A, PLA2G4A, PLAU, PLEK, PML, POLDIP3, POLRMT, POR, POU1F1, POU2F1,
PPARG, PRAME, PRF1, PRKAG2, PRKCB, PRKCD, PRKCSH, PROC, PROS1, PRR11, PTGER4, PTGS2, PTPN11, PTPN22, PTPRC, PTPRN, RAB1A, RAB34, RACK1, RAD17, RARA, RAX, RBP4, RCAN1, RET,
RETREG1, RIC1, RLBP1, RNF115, RORA, RPE65, RPL13A, RPL3, RPLP1, RPLP2, RPS6KB1, RRM2B, RUVBL1, RUVBL2, RXRA, S100B, SAAL1, SAV1, SCN5A, SERPINB9, SERPINE1, SERPING1, SETBP1, SETD2, SETX,
SF3B1, SGCE, SGSH, SHH, SLAMF6, SLC22A5, SLC2A1, SLC2A2, SLC2A3, SLC2A4, SLC2A6, SLC2A8, SLC30A10, SLC30A8, SLC6A4, SLC7A5, SLIT2, SLPI, SMARCB1, SMN1, SNCA, SOCS1, SP1, SPA17P1, SPX,
SS18, SSRP1, STAT1, STAT3, STC1, SUMO4, SV2A, SYK, TACSTD2, TADA3, TDRG1, TERT, TF, TGFB1, TGFBR1, TGFBR2, THPO, THRB, TIMP1, TIMP2, TIMP3, TK1, TLR2, TLR4, TMEM106B,
TNF, TNFAIP3, TNFRSF10B, TNFRSF11B, TNFRSF9, TNFSF10, TNFSF13B, TOP2A, TOR2A, TP53, TP63, TP73, TPO, TRAF3IP2, TRNT1, TRPA1, TSHR, TSLP, TTC36, TTK, TTR, TUT1, TYROBP, UBE2I, UBE2Q2,
UBIAD1, UGT1A1, UGT1A9, UNC13B, UNC5D, UPB1, USP15, VAPB, VCAM1, VEGFA, VNN1, VWF, WFIKKN1, WFIKKN2, WT1, XRCC3, YBX1, YES1, YTHDC1, ZNF804A
